Relations of Homo sapiens DOCK11 in MSigDB transcription factor motif sets, through Pathway Commons

DOCK11 has its expression controlled by ETS1; ETS2; FOXO4; GATA1; HNF4A; LEF1; MTF1; PAX4; SPI1; STAT6.